# PMC8034723-pone.0248984.s003.xlsx-BRCA-lowELF4 Up Genes-Hugo Symbol

Organism: Homo sapiens
Source: Enrichr library Rummagene signatures
Set type: gene sets mined from supplementary tables of open-access papers
Resource: https://rummagene.com/

Labelled up (230):
ADAM7 AGXT2 ALB ALPG ALPI ALPP AMBN AMELX AMELY AMY1A AMY1B AMY1C AMY2A AMY2B APCS APOH ASB5 ATP1B4 BPIFA1 BPIFA3 BPIFB3 BPIFB6 BTN1A1 CACNA1S CARTPT
CCL27 CEACAM1 CEACAM5 CEACAM6 CEACAM7 CELA2A CELA2B CELA3A CELA3B CFAP95 CFC1 CFC1B CGA CGB1 CGB2 CGB3 CGB5 CGB7 CGB8 CHRND CKM CLDN22 CLIC6 CLVS2 CRISP1
CRNN CSH1 CSH2 CSHL1 CSMD3 CSN1S1 CSN2 CSRP3 CT45A1 CT45A10 CT45A2 CT45A3 CT45A5 CT45A6 CT45A7 CT45A8 CT45A9 CT47A1 CT47A10 CT47A11 CT47A12 CT47A2 CT47A3 CT47A4 CT47A5
CT47A6 CT47A7 CT47A8 CT47A9 CT47B1 CT47C1 CTRB1 CTRB2 CYP1A1 CYP4F3 DEFB123 DLX2 DMBT1 DMP1 FABP1 FGF3 FGF4 FGL1 FLG2 GABRA1 GADL1 GC GCG GDF9 GH1
GH2 GIP GKN2 GNG3 GPX5 GRIK1 HAO2 HDC HP HPR IAPP IFITM5 INS KCNK16 KLHL1 KLHL40 KLK1 KLK12 KRT1 KRT12 KRT13 KRT24 KRT25 KRT26 KRT28
KRTAP3-3 KRTAP4-11 KRTAP4-12 KRTAP4-6 KRTAP4-7 LALBA LCE1B LCE1C LCE1E LCE1F LCE6A LGI1 LHB LRRC10 LYPD4 MEPE MS4A5 MYF5 MYH1 MYH2 MYH7 MYL1 MYL2 MYOC NEUROD2
NKX2-4 NMRK2 NPY NPY2R NR0B1 NRAP NXF2 NXF2B OOSP2 OR10G4 OR10G7 OR10G8 OR10G9 OR10J1 OR10T2 OR4A47 OR4A4P OR4B1 OR4D10 OR4K1 OR4S2 OR6B2 OR6B3 OR9G4 PCSK1
PDYN PEBP4 PGA3 PGA4 PGA5 PIP PRLHR PROK1 PSG1 PSG3 PSG4 PSG6 PSG7 PSG8 PSG9 PTH PVALB PZP RAG2 RBMXL2 REG3A REG3G RIT2 RPL10L SCGB3A1
SEMG1 SEMG2 SERPINA11 SLC17A1 SLC17A3 SLC26A3 SMR3A SMR3B SPO11 SRARP TAAR6 TBC1D21 TBX10 TGM4 TMEM196 TMIGD1 TTR TYR UCN3 UCP1 UGT2A1 UGT2B10 UGT2B11 UGT2B15 UGT2B17
UGT2B28 UGT2B4 UGT2B7 WFDC11 XIRP2

Study: PMC8034723
